PBX4 human tf ARCHS4 coexpression
Homo sapiens, Enrichr library ARCHS4 TFs Coexp

Set type: genes whose expression correlates most with the named gene across public RNA-seq samples
Resource: http://amp.pharm.mssm.edu/archs4

Genes (299):
STAG3, TRAV38-2DV8, CORO1A, GP9, RP11-536L3.4, CYTH2, RAB8B, DENND1C, GPSM3, ARK2C, FNBP1L, TBC1D10C, ZNF276, BTBD10P2, ITK, SHPRH, GMIP, INSL4, AKNA, RP11-263K4.1, RPSAP18, EVL, IGSF9B, NLRC3, TBC1D25,
KLF7, RP11-709A23.2, ARID4B, RASSF5, CLNK, PCDHB4, BATF, CD101, S1PR1, SPAG8, RP11-849F2.7, TRAV23DV6, TRBV5-6, KRT18P24, WIPF1, LY6G6F, ELOF1, SYNRG, TRIM60P18, CPT1C, ZNF286B, TC2N, TNFRSF1B, AFF3, FXYD6,
MATCAP2, AL358852.1, LPAR2, ZMYND11, R3HDM4, KLHL22, ZSCAN29, RP4-814D15.1, MOB2, AC243945.1, TRBV24-1, ARID5A, HNRNPA1P50, KIF2A, TRBV18, ZNF658B, AC012358.4, MPZL1, OPRM1, RP1-290F12.3, BCL11B, RELB, MAGED4, CFAP161, NFKB2,
CRMP1, CCDC91, CLEC18A, CDK11A, RPS6P21, WDR7, TOX3, ARHGAP4, TAOK3, RASA3, LIMD2, RUFY1, SLBP, LEF1, SRSF12, MIIP, ST3GAL6, NRM, UBE2H, FBXL16, GRAP, ZNF300, ERV3-1, FYN, LDLRAP1,
STIM2, RP11-49C9.2, KLF2, TPPP2, CD28, ZAP70, ADRA2A, RWDD4P1, PSME3IP1, TRBV15, PIK3CD, TUBB2B, SANBR, GAREM1, OR10V3P, AC009948.7, ENPP7P7, BICDL1, TUBA1A, AC093838.4, PRDM12, CACNA1I, CELF6, JUNB, SMYD5,
RP11-364B14.3, SLC44A2, ZKSCAN2, KCNA3, UPF3AP2, FGD3, IL21R, NAT8B, DPPA2P1, RUNX3, ANKRD66, CTA-253N17.1, ARL17B, DENND4C, UNC119, FNDC9, TP53I13, SLITRK1, TAFA1, TRAV20, AQP6, PTCRA, CARMIL2, GIMAP5, FCHSD1,
TNRC6A, PHF1, SYNJ1, TGFB1, GGNBP2, RASGRP2, GRAP2, CTDSPL2, HEXIM2, SARAF, RP11-126O22.1, ITGB1BP1, STMN4, RP11-529F4.1, LAT, ANKRD31, PSTPIP1, RP11-290L7.3, NLRC5, LCP2, KRABD2, ACRBP, CCDC88C, PHF6, TRBV2,
PASK, CORO7, CD247, RP11-175E9.2, ZFP1, TRBV25-1, FMNL1, FAM110A, THAP12P9, PIK3IP1, JAK3, FNDC4, TCF7, SAP25, RASAL3, FBRS, RNF166, FRMD4B, TSPAN33, GRK6P1, RP11-298A10.1, CENPT, MBD1, TRAV13-2, TMC8,
GPR137, CD6, PROSER3, PPP1R15A, NMUR2, DOK5, TRBV30, LRCH4, SPATA13, RFX3, FOXP3, CYTH1, TRBV5-4, FAM81B, MIGA2, CD4, ITGAL, STX11, RP11-1012A1.4, GP6, SIRT6, LL0XNC01-116E7.5, RAB3GAP2, FN3KRP, TMEM222,
HSPE1P11, PF4, MAX, TRBV3-1, TPRKB, CD3E, PIN1P1, PSPHP1, PCBP4, IL27RA, RP11-325E14.5, PITHD1, FBF1, NPAP1P2, DYNC1I1, OR7E125P, ZNF449, CEP112, EXOG, SNRPB2, TRAV25, RP11-39H3.1, DEF6, NOP56P3, TRAF1,
MOB3A, FNBP4, DPCD, CCDC158, BTBD17, IL26, ARHGEF1, ZBTB11, MSL3, BNIP3P42, PLK3, WDR25, LAGE3, RP11-62J1.3, FAM219B, PTP4A2P2, LINS1, ARHGAP45, CTCF, MYO1G, CD5, GIMAP1-GIMAP5, PCBP3, NPIPB1P, KLHL11,
LCK, MAGED4B, RP11-57K17.1, SCB-64M4.1, SOX14, EIF1P6, MLLT6, CCDC127, MAP4K1, CEP128, RP11-17M15.2, RBBP6, GAK, MED28P3, HCLS1, FAM9A, LATS1, GP1BB, AC138744.2, CXCR5, TRAV24, CD7, DNALI1, EHD1
